# negative regulation of lymphocyte proliferation (GO:0050672)

Organism: Mus musculus
Source: miEAA, GO Annotations indirect mature

microRNAs (28):
mmu-miR-1187 mmu-miR-1198-5p mmu-miR-204-5p mmu-miR-210-3p mmu-miR-27a-3p mmu-miR-27b-3p mmu-miR-297b-3p mmu-miR-335-3p mmu-miR-340-5p mmu-miR-344d-3p mmu-miR-344e-3p mmu-miR-369-3p mmu-miR-374b-5p mmu-miR-374c-5p mmu-miR-410-3p mmu-miR-466a-3p mmu-miR-466a-5p mmu-miR-466d-3p mmu-miR-466e-3p mmu-miR-466e-5p mmu-miR-466n-3p mmu-miR-466p-5p mmu-miR-467g mmu-miR-511-3p mmu-miR-653-5p
mmu-miR-669f-3p mmu-miR-669m-3p mmu-miR-673-5p
